# TRIB1 human kinase ARCHS4 coexpression

Organism: Homo sapiens
Source: Enrichr library ARCHS4 Kinases Coexp
Set type: genes whose expression correlates most with the named gene across public RNA-seq samples
Resource: http://amp.pharm.mssm.edu/archs4

Genes (299):
ABHD2 ACACA ACP3 AFF1 AHR AKAP12 ANAPC2 ANXA11 AP5B1 AR ARAP1 ARHGEF34P ARL14EPL ASXL1 ATF3 ATG2A ATP11A ATP11B ATP13A3 ATXN1L B4GALT5 BAZ2A BCAM BCL2A1 BCL3
BCOR BHLHE40 BLTP2 BRD2 BTG2 C17orf107 C1orf116 C5AR1 CANT1 CASZ1 CBX4 CD300LB CD302 CD83 CEBPB CEBPD CH507-42P11.8 CHMP4B CRYBG1 CSRNP1 CTDP1 CXCL16 CXCL8 DHX34 DIDO1
DNM2 DOP1B DUSP5 ECPAS EFNA1 EHBP1L1 EIF4G1 ELF3 ELL EMILIN2 EP300 ERF ERGIC1 ERRFI1 ESRP2 ETF1 ETS2 ETV3 EZR FAM110C FAM120A FBRS FGFRL1 FHIP1A FLNB
FOSB FOSL2 FOXA1 FUT4 G0S2 GAA GADD45B GCN1 GJB3 GNA13 GRK2 H1-0 HBEGF HCAR2 HNRNPL HOXA13 ICAM1 IER3 IER5 IFNGR2 IHH IMPDH1P10 IRF2BP2 IRS1 IRS2
ITPKC ITPR3 ITPRID2 ITPRIP JUNB JUND KCNQ1 KDM2A KDM6B KHNYN KIAA1217 KITLG KLF10 KLF4 KLF6 KLHL15 KLK2 KMT2B KMT2D KRTAP2-3 LIPN LONRF3 LRATD2 LSR LTF
LYZ MAFB MAFK MAGEA2B MAL2 MAML1 MAML3 MAN2B1 MAP3K11 MAP3K8 MAPKAPK2 MARK2 MCL1 MED12 MED13L MED26 MEF2D METRNL MIDN MKI67P1 MYADM MYC MYO15B MYO9B NAMPT
NCOA2 NCOR2 NDRG1 NFIL3 NFKB1 NFKB2 NFKBIA NFKBIZ NKX3-1 NLRP3 NOP9 NR1D1 NR4A1 NR4A2 NR4A3 NTSR1 NUFIP2 NUMA1 OSM OTUD1 OVOL1 P4HB PACSIN2 PCNX3 PDE4B
PDP1 PELI1 PER1 PFKFB3 PIM3 PLAUR PLCB3 PLEK PLK3 PLXNB2 PNP POM121 PPIF PPP1R10 PPP1R15B PPTC7 PRKCD PRMT2IP PRPF8 PRRC2A PTBP1 PTGS2 PTPRE PURB PYDC1
RAB20 RAD23B RALGAPA2 RAPGEF1 RARA RBM47 RELA RELT REPIN1 RERE RGCC RHOB RIPK2 RNF169 RNF19B RP1-229K20.5 RPS6KA4 RRBP1 RREB1 SACK1H SBNO2 SEC16A SERTAD1 SERTAD2 SETD1B
SF1 SGK1 SGMS2 SH3RF1 SIM2 SIPA1L3 SLC25A25 SLC30A1 SLC38A2 SLC45A3 SMAD7 SMCR8 SOCS3 SPATA20 SPDEF SPEN SPON2 SPOPL SRC SRCAP SRF SRMS SRRM2 SSH3 SSTR5
STX11 SUPT6H SYVN1 TBC1D8 TBC1D9B TBX3 TCIM TDRD1 TEP1 TGOLN2 THBD TICAM1 TIPARP TLE3 TLNRD1 TLR2 TLR4 TMEM127 TMEM185B TNRC18 TRAM1 TRAPPC10 TRAV38-2DV8 TREM1 TRGV9
TRIM25 TRRAP UBC UBE2FP1 UBR4 UPF1 USP36 UTRN VASP VPS37C WNT16 XBP1 ZBTB10 ZBTB45P2 ZBTB7B ZC3H12A ZFAND5 ZFP36 ZNF217 ZNF385B ZNF592 ZNF646 ZNF710 ZZEF1
